# nucleus (part 1 of 4)

Organism: Drosophila melanogaster
Source: Gene Ontology annotations
Aspect: cellular component
Further genes annotated only to more specific terms: 533
Evidence codes: EXP inferred from experiment; HDA high-throughput direct assay; IBA biological aspect of ancestor; IC inferred by curator; IDA direct assay; IEA electronic annotation; IGI genetic interaction; IMP mutant phenotype; IPI physical interaction; ISM sequence model; ISS sequence or structural similarity; NAS non-traceable author statement; TAS traceable author statement

A membrane-bounded organelle of eukaryotic cells in which chromosomes are housed and replicated. In most cells, the nucleus contains all of the cell's chromosomes except the organellar chromosomes, and is the site of RNA synthesis and processing. In some species, or in specialized cell types, RNA metabolism or DNA replication may be absent.

Genes annotated directly (1386):
- abd-A: is active in, IBA | located in, IDA PMID:12835385; IDA PMID:18694568; IDA PMID:1979297; IDA PMID:1983117; 1 more
- Cap-D2: located in, IDA PMID:15923665; IEA
- Mef2: is active in, IBA | located in, IDA PMID:12397110; IDA PMID:7729689; IDA PMID:7839146; IEA
- brk: is active in, IDA PMID:39494616 | located in, IDA PMID:10052457
- gl: is active in, IBA | located in, IDA PMID:14597205; IDA PMID:7604032; IDA PMID:7972125; IEA
- tud (tudor): located in, IDA PMID:8275857
- Hr38: is active in, IBA | located in, IMP PMID:22628309; ISS; IEA
- gol: located in, NAS PMID:8462875
- Top3beta: is active in, IBA | located in, NAS PMID:27582462
- PolE1: located in, IDA PMID:8785516; IEA
- stg: is active in, IBA | located in, IDA PMID:7510257; IEA
- Abd-B (Abdominal B): is active in, IBA | located in, IDA PMID:12397110; IDA PMID:12835385; IDA PMID:1972049; IDA PMID:2575066; 1 more
- Polr2F: located in, NAS PMID:33274328; IEA
- Bug22: located in, IDA PMID:24414207; IEA
- Elba1: located in, IDA PMID:23240086; IDA PMID:25561495; IEA
- IntS1 (Integrator 1): is active in, IDA PMID:39032490 | located in, IEA
- Etl1: is active in, IBA | located in, HDA PMID:26896675; ISS; IEA
- Rap1: located in, IDA PMID:26481064
- Orc1: located in, NAS PMID:25762138; IDA PMID:27016737; IEA
- Xpd: is active in, IBA | located in, IDA PMID:10198066; IDA PMID:17339330; IDA PMID:19008953; NAS PMID:29664212; 1 more
- MED26: located in, NAS PMID:11090137; IEA
- SMC1 (Structural maintenance of chromosomes 1): is active in, IBA | located in, IDA PMID:17909832; NAS PMID:19308700; NAS PMID:27291057; IEA
- trc: located in, EXP PMID:11102376; IDA PMID:22413091; ISS; IEA; 1 more
- Antp: is active in, IBA | located in, IDA PMID:11262224; IDA PMID:16453732; IDA PMID:3093083; IDA PMID:7903398; 1 more
- CG5808 (uncharacterized protein): is active in, IDA PMID:40384934; IBA | located in, IEA
- nito: is active in, IBA | located in, IDA PMID:18174108; IDA PMID:26324914; IDA PMID:28675155; IDA PMID:33846330; 1 more
- gus: located in, IDA (part of invertebrate nurse cell; part of oocyte) PMID:20123973; IDA PMID:20123973; IEA
- RecQ4: is active in, IBA | located in, IDA PMID:18755177; IEA
- trr: located in, IDA PMID:14603321; IDA PMID:21981918; IEA
- Acam: located in, IDA PMID:10842068
- nkd: located in, IDA PMID:16849595; IDA PMID:18423435; IEA
- mor: located in, IDA PMID:15060132; IEA
- croc: is active in, IBA | located in, IDA PMID:7489720; IEA
- barr: located in, IDA PMID:11172718
- Pdp: located in, IDA PMID:16510868
- Bacc: located in, IDA PMID:14668392; EXP PMID:23142736; IEA
- Usp7: is active in, IBA | located in, IDA PMID:15749019; IDA PMID:26120032; ISS; IEA
- TfIIFbeta: located in, IDA PMID:7596813; IEA
- scro: is active in, IBA | located in, IEA; ISS PMID:10842079
- Diap1: is active in, IBA | located in, IDA PMID:17464325; IDA PMID:21035895
- G9a: is active in, IDA PMID:16963494; IDA PMID:21245904; IBA | located in, IEA
- sisA (sisterless A): located in, IC PMID:8370520; IEA
- ss: is active in, IBA | located in, IDA PMID:21079739; IEA
- arx: located in, IDA PMID:23665228; EXP PMID:23913921; IDA PMID:23913922; IDA PMID:26494711; 1 more
- CG16812: located in, HDA PMID:25294944
- Sox15: is active in, IBA | located in, IDA PMID:19232522; IEA
- D1: located in, IDA PMID:16675949; IDA PMID:6769651; IEA
- IntS10: is active in, IDA PMID:39032490 | located in, IEA
- msl-1 (male-specific lethal 1): located in, EXP PMID:16543150; IEA
- SmE: located in, IDA PMID:1834995; ISS; IEA
- Atf-2: is active in, IBA | located in, IDA PMID:17314398; IEA
- 4E-T (eIF4E-Transporter): is active in, IBA | located in, IDA PMID:24335285; IEA
- Spf30 (Splicing factor 30): is active in, IBA | located in, IC PMID:15492211; IEA
- Nlp: located in, IDA; IDA PMID:23341925; IDA PMID:25228646; IDA PMID:8798787; 1 more
- asp: located in, EXP PMID:10073938; IEA
- Hpf1: is active in, IBA | located in, EXP PMID:37268618; IEA
- TfIIA-S: located in, IDA PMID:7929095; IDA PMID:7958898; IEA
- Trx2: is active in, IBA | located in, IDA PMID:14579129
- Orc6: located in, NAS PMID:25762138; IDA PMID:27016737; IEA
- Prosalpha6T: is active in, IBA | located in, IDA PMID:17728345; IEA
- Smn (survival motor neuron): located in, IDA PMID:17353360; EXP PMID:18923150; EXP PMID:21627586; IEA
- Orc2: located in, EXP PMID:11137005; EXP PMID:11408576; NAS PMID:25762138; IDA PMID:27016737; 2 more
- scrt: is active in, IBA | located in, HDA PMID:26896675; IEA
- Ran-like: located in, EXP PMID:12653959; IEA
- Mink: located in, IDA PMID:23893837; IEA
- papi: located in, EXP PMID:21447556; IEA
- grim: located in, IDA PMID:21035895
- aft: is active in, IDA PMID:35260552; IBA | located in, IDA PMID:10068643; TAS PMID:11992723; IEA
- Dyro: located in, IDA PMID:33319966; IEA
- Ptpa: is active in, IBA | located in, IDA PMID:26586222; IEA
- BuGZ: is active in, IBA | located in, HDA PMID:26896675; IEA
- Atf3: is active in, IBA | located in, IDA PMID:22851689; IEA
- sunn: located in, NAS PMID:27291057
- Nnk: is active in, IDA PMID:41758946; IBA | located in, IEA; ISS
- woc: located in, IDA PMID:18367553; IDA PMID:18981478
- mamo: is active in, IBA | located in, IDA PMID:17600690; IDA PMID:23876313; IEA
- Tfb4 (Transcription factor B4): located in, NAS PMID:29664212; IEA; ISS PMID:10908585
- MED9: located in, NAS PMID:11090137; IEA
- His1:CG33837 (histone H1): is active in, IBA | located in, EXP PMID:17827147; IEA
- Ada2a: is active in, IBA | located in, IDA PMID:12482983; IDA PMID:12697829; EXP PMID:18327268; IDA PMID:22426530; 1 more
- Ptx1: is active in, IBA | located in, IDA PMID:9431811; ISS; IEA
- MESR4: located in, IDA PMID:27280787; IEA
- Gsc: is active in, IBA | located in, IC PMID:9449676; IEA
- aly: is active in, IDA PMID:21570388 | located in, IDA PMID:11076766; IDA PMID:12490562; IDA PMID:17403774; IEA
- speck: located in, EXP PMID:32955431; IEA
- Nmnat: is active in, EXP PMID:17132048; EXP PMID:26616331 | located in, IEA
- Su(H): is active in, IDA PMID:37009823; IBA | located in, NAS PMID:21737682; IDA PMID:8674407; IEA
- sgg (shaggy): is active in, IBA | located in, IDA PMID:15691767; IDA PMID:16570248; IDA PMID:19029800; IEA
- fs(1)K10: located in, TAS PMID:11700288; IDA PMID:12553295; TAS PMID:9642168; IEA
- Tfb5: located in, IDA PMID:19008953; NAS PMID:29664212; IEA
- Rtf1: located in, IDA PMID:16354696; NAS PMID:29078288; IEA
- Mcm6 (Minichromosome maintenance 6): is active in, IBA | located in, IDA PMID:11854416; IDA PMID:16798881; IEA
- Dronc: located in, IDA PMID:21035895
- Act5C: located in, IDA PMID:16618800
- Polr1B (RNA polymerase I subunit B): located in, NAS PMID:33274328; IEA
- pths: is active in, IDA PMID:35319107; IBA | located in, IEA
- dar1: is active in, IBA | located in, IDA PMID:21368042; IEA
- kipf: is active in, IDA PMID:41758946 | located in, EXP PMID:36193674; IEA; ISS
- kmg: is active in, IBA | located in, IDA PMID:28522526
- Nup153: located in, EXP PMID:17682050; IDA PMID:20174442; IEA
- Trf2 (TATA box binding protein-related factor 2): located in, IDA PMID:12459787; IDA PMID:17015475; IDA PMID:25223897; IEA
- rsh: located in, IDA PMID:21422168
- mts: is active in, IDA PMID:32966759
- Cdk9: is active in, IBA | located in, IDA PMID:10766736; IDA PMID:8900211; IDA PMID:9593731; IEA
- heph (hephaestus): is active in, IBA | located in, HDA PMID:25294944; IEA
- rib: is active in, IBA | located in, IDA PMID:11731471; TAS PMID:12593813; IEA
- Rat1: is active in, IBA | located in, IDA PMID:17363252; IDA PMID:21300896; EXP PMID:27292797; IEA
- Taf10: located in, IDA PMID:10669741; IEA
- gpp: is active in, IBA | located in, IMP PMID:15371351; IEA
- pal: is active in, IMP PMID:37943933
- CTCF: is active in, IDA PMID:41758946; IBA | located in, IDA PMID:15678159; IEA
- Non1: located in, HDA PMID:26896675
- PCID2: located in, IDA PMID:18086857; IDA PMID:27016737; IEA
- ara: is active in, IBA | located in, IC PMID:8620542; IEA; ISS PMID:8620542
- en: is active in, IBA | located in, IDA PMID:17646657; IDA PMID:3935318; IEA
- Polr3I: located in, NAS PMID:33274328; IEA
- erm: is active in, IBA | located in, EXP PMID:24550111; EXP PMID:27151950; EXP PMID:27510969; EXP PMID:28245922; 2 more
- His2A:CG33829: is active in, IBA | located in, IDA PMID:10801889; EXP PMID:17827147; IEA
- sub: is active in, IBA | located in, IDA PMID:30885036
- wds: located in, EXP PMID:18327268; IDA PMID:20620954; IDA PMID:21694722; IDA PMID:22426530; 1 more
- Ibf2: located in, IDA PMID:24502977
- Jupiter: is active in, IBA | located in, EXP PMID:11742088; IDA PMID:16518797; IEA
- stx: is active in, IBA | located in, IDA PMID:27326929; IEA
- Prosalpha3: is active in, IBA | located in, IDA PMID:12421421; IEA
- CG6066: is active in, IDA PMID:38059855; IBA | located in, IEA
- CG11247: is active in, IDA PMID:39571581; IBA | located in, ISS; IEA
- Shmt: is active in, IBA | located in, IDA PMID:28515048
- Rca1: is active in, IBA | located in, IDA PMID:11782312
- Pop5: located in, NAS PMID:31287870; IEA
- cg (combgap): is active in, IBA | located in, IDA PMID:10976041; IEA
- Cp190: is active in, IDA PMID:41758946; IBA | located in, IDA PMID:14996941; IDA PMID:19178707; IDA PMID:24502977; EXP PMID:25342723; 5 more
- Inx7 (Innexin 7): located in, IDA PMID:18649187
- Cmtr1: is active in, IDA PMID:35260552; IBA | located in, IDA PMID:32504809; ISS; IEA
- sktl: located in, EXP PMID:15280236; IEA
- MED24: located in, NAS PMID:11090137; IEA; ISS PMID:11090137
- Rrp45: located in, NAS PMID:26389589; IEA
- eve: is active in, IBA | located in, IDA PMID:12482712; IDA PMID:12779448; IDA PMID:2884106; IEA
- opa: is active in, IBA | located in, IDA PMID:8288124; IEA
- Pp4-19C: is active in, IBA | located in, EXP PMID:26586222; IDA PMID:9570751; IEA
- lwr: is active in, IBA | located in, IDA PMID:19529778; IDA PMID:9514881; IEA
- NC2alpha: is active in, IBA | located in, IDA PMID:11062130; IEA
- wuc: is active in, IDA PMID:21570388
- Tpl94D: located in, IDA PMID:25464903; IEA
- bin: is active in, IBA | located in, IDA PMID:11804790; IDA PMID:14523446; IEA
- achi: is active in, IBA | located in, IDA PMID:14645536; IEA
- TfIIEbeta: located in, IDA PMID:9012800; IEA
- sisRNA:4: is active in, IDA PMID:28343963
- Psi: is active in, IBA | located in, IDA PMID:7867926; IEA
- RpS10b: located in, HDA PMID:24292889
- qkr58E-3: is active in, IBA | located in, IDA PMID:9804767
- Pop4: located in, NAS PMID:31287870; IEA
- Epp: located in, IDA PMID:17348005; IEA
- cwo (clockwork orange): is active in, IBA | located in, IDA PMID:17578908; EXP PMID:18375860; IEA
- bi: is active in, IBA | located in, IDA PMID:20178599; IEA; ISS
- HP1c: located in, IDA PMID:18981478; IEA
- defl: is active in, IDA PMID:39032490 | located in, IDA PMID:19326441; IEA
- His1:CG33813: is active in, IBA | located in, EXP PMID:17827147; IEA
- pav: is active in, IBA | located in, IDA PMID:14517316; IDA PMID:15958489; IDA PMID:20516152
- pnr: is active in, IBA | located in, IDA PMID:16221729; IC PMID:9367990; IEA
- Su(fu): is active in, IBA | located in, IDA PMID:16595130; IEA
- Kr: is active in, IBA | located in, IDA PMID:10491260; IDA PMID:12779448; IDA PMID:17646657; IDA PMID:2026328; 3 more
- His2A:CG33862: is active in, IBA | located in, IDA PMID:10801889; EXP PMID:17827147; IEA
- CG8142: is active in, IBA | located in, NAS PMID:24204884; IEA
- vnd: is active in, IBA | located in, IDA PMID:17646657; IDA PMID:21764853; IEA
- skd: located in, IDA PMID:11090137; IEA
- chinmo: is active in, IDA PMID:17055440; IDA PMID:34100717; IBA | located in, IEA
- Blm: is active in, IBA | located in, IDA PMID:17272294; IDA PMID:31772289; IEA
- Orc5: located in, NAS PMID:25762138; IDA PMID:27016737; IEA
- Sirt6: is active in, IDA PMID:35091469; IBA | located in, IEA; ISS PMID:10873683
- BNIP3: is active in, IBA | located in, HDA PMID:25294944
- Cdk8: is active in, IBA | located in, IDA PMID:12556495; IDA PMID:8730095; IEA
- His2A:CG33817: is active in, IBA | located in, IDA PMID:10801889; EXP PMID:17827147; IEA
- NELF-B (NELF-B): located in, IDA PMID:15741180; IDA PMID:20534440; IEA
- Su(z)2: located in, IDA PMID:18981224; IEA
- Polr1D: located in, NAS PMID:33274328; IEA
- Tctp: located in, IDA PMID:24352200
- Dcr-1: is active in, IBA | located in, IDA PMID:16530043; IEA
- dUTPase: located in, IDA PMID:19232319; HDA PMID:24292889; IDA PMID:25283549
- crn: located in, IC PMID:15492211; IDA PMID:24603360
- Nf-YB: located in, NAS PMID:17216611
- Klp3A: located in, IDA PMID:14528012; IDA PMID:7730406; IEA
- Mgtor: located in, IDA PMID:12027452; IDA PMID:15356261; IDA PMID:19273613; IDA PMID:20174442; 2 more
- aop: is active in, IBA | located in, IDA PMID:10079364; IDA PMID:12175485; IDA PMID:16027171; IDA PMID:23444354; 5 more
- Polr1C (RNA polymerase I and III subunit C): located in, NAS PMID:33274328; IEA
- Sf3b3: is active in, IBA | located in, EXP PMID:18981222; EXP PMID:27185460; IEA
- dmpd: is active in, IBA | located in, IDA PMID:24336107
- ro: is active in, IBA | located in, IDA PMID:1974228; IDA PMID:7833288; IEA
- Axud1: is active in, IBA | located in, IDA PMID:19084594; IEA
- Rsf1: located in, IDA PMID:12134081; IEA
- mtrm: located in, IMP PMID:14573476; IDA PMID:18052611; IEA
- Rif1: is active in, IBA | located in, IDA PMID:22712556; IDA PMID:26022086; IDA PMID:29746464; IMP PMID:30277458; 1 more
- CG8677: located in, IDA PMID:18454204; IEA; ISS PMID:11944984
- CG1603: is active in, IBA | located in, EXP PMID:38769058; ISS; IEA
- Z600 (Z600): located in, EXP PMID:2125289; IEA
- CG17839: located in, HDA PMID:25294944
- sad: located in, IDA PMID:18367553
- ken: is active in, IBA | located in, IDA PMID:14518006; IEA
- P32 (P32): located in, IDA PMID:25228646
- cas: is active in, IBA | located in, NAS PMID:1418995; IDA PMID:29093440; IDA PMID:9436984; IEA
- Bgb: located in, IDA PMID:8622696; IEA
- salr: is active in, IBA | located in, IDA PMID:21689070; IDA PMID:24173589; ISS; IEA
- Rrp46: located in, NAS PMID:26389589; IEA
- Ste:CG33246: located in, IDA PMID:19422836
- moi: located in, EXP PMID:19181850; EXP PMID:19240120; EXP PMID:20679394; EXP PMID:26110638; 1 more
- lncRNA:CR32730: is active in, IDA PMID:41472614
- cav: located in, IDA PMID:11408576; EXP PMID:12510197; EXP PMID:12826664; EXP PMID:19181850; 7 more
- AGO1: is active in, IBA | located in, IDA PMID:16530043
- Spps: is active in, IBA | located in, IDA PMID:20627963; HDA PMID:26896675; IEA
- His2A:CG33820: is active in, IBA | located in, IDA PMID:10801889; EXP PMID:17827147; IEA
- gwl (greatwall): is active in, IBA | located in, IDA PMID:23857770
- rgr (regular): is active in, IBA | located in, IEA; ISM PMID:11988018
- ato: is active in, IBA | located in, IDA PMID:15485919; IEA
- EndoG: is active in, IBA | located in, IDA PMID:25139236
- pita: is active in, IBA | located in, IDA PMID:16369566; EXP PMID:25342723; IEA
- Cyp1: is active in, IBA | located in, HDA PMID:24292889
- vtd (verthandi): located in, IDA PMID:18267092; NAS PMID:19308700; IEA
- tin: is active in, IBA | located in, IDA PMID:12482712; IEA
- CycA: is active in, IBA | located in, IDA PMID:10607563; IDA PMID:11027291; IDA PMID:22024320; IDA PMID:2564316; 1 more
- tum (tumbleweed): is active in, IBA | located in, IDA PMID:20516152; IEA
- Pcyt1: located in, IDA PMID:18922025
- Ste:CG33240: located in, IDA PMID:19422836
- Cap-G: is active in, IBA | located in, IDA PMID:23637630
- Polr3E: located in, NAS PMID:33274328; IEA
- solo: located in, NAS PMID:27291057
- Adar: located in, HDA PMID:26896675; IEA
- nxf2: is active in, IDA PMID:33538693; IBA | located in, IDA PMID:31219034; IDA PMID:31368590; IDA PMID:31384064; NAS PMID:33574069; 1 more
- Taf5: located in, IDA PMID:16895980; IDA PMID:7664336; IEA
- akirin: is active in, IBA | located in, IDA PMID:18066067; IDA PMID:22396663; EXP PMID:25180232; IEA
- IntS4: is active in, IDA PMID:39032490 | located in, ISS; IEA
- esc (extra sexcombs): located in, IDA PMID:11124122; IDA PMID:12408863; EXP PMID:12533794; IDA PMID:7556071; 1 more
- Jarid2: is active in, IBA | located in, EXP PMID:17970746; IDA PMID:28701701; IEA
- Ssb-c31a: is active in, IBA | located in, IDA PMID:8559667; IEA
- Aps: is active in, IBA | located in, IDA PMID:20394834
- JIL-1: located in, HDA PMID:25294944; IEA
- Polr2L: located in, NAS PMID:33274328; IEA
- ab (abrupt): is active in, IBA | located in, IDA PMID:7498790; NAS PMID:7498790; IEA
- His2A:CG33808: is active in, IBA | located in, IDA PMID:10801889; EXP PMID:17827147; IEA
- CG10418 (uncharacterized protein): located in, IC PMID:15492211; IEA
- Rad1: located in, EXP PMID:22666434; IEA
- uri: is active in, IBA | located in, EXP PMID:18412953; IEA
- Rel: is active in, IBA | located in, IDA PMID:11269501; IDA PMID:11400160; IDA PMID:11943764; IDA PMID:14585960; 3 more
- CycE: is active in, IBA | located in, IDA PMID:19966222; IDA PMID:8187637; IEA
- Smyd4-4: located in, IDA PMID:18714374
- ctp: is active in, IDA PMID:33538693 | located in, NAS PMID:33574069
- elg1: is active in, IBA | located in, NAS PMID:24204884; EXP PMID:27198229; IEA
- IntS11: is active in, IDA PMID:39032490; IBA | located in, IDA PMID:36641752; ISS; IEA
- djl: located in, IDA PMID:16477641
- atlas: is active in, IDA (part of sperm) PMID:34478447
- apt: located in, IDA PMID:10021333; IDA PMID:11438940; IDA PMID:9384592
- Marcal1: located in, IDA PMID:22378147; ISS; IEA
- Asx: located in, IDA PMID:20436459; IDA PMID:9477319; IEA
- ebi: located in, IDA PMID:10215623; HDA PMID:26896675; IEA
- Gnf1: is active in, IBA | located in, IDA PMID:1592002; IEA
- elav: located in, IDA PMID:12591606; IDA PMID:1716300; IDA PMID:17646657; IDA PMID:9087375; 2 more
- Uba2: located in, IDA PMID:11884525; IDA PMID:15294908; IEA
- MCPH1: colocalizes with, IDA PMID:17895363 | located in, IDA PMID:17895362
- Arp8: located in, IDA PMID:16618800; IEA
- ct: is active in, IBA | located in, IDA PMID:1977661; IDA PMID:9774673; IEA
- His2A:CG31618: is active in, IBA | located in, IDA PMID:10801889; EXP PMID:17827147; IEA
- vvl: located in, IDA PMID:20457811; IEA
- HP6: located in, IDA PMID:17255947; IDA PMID:19136464; IEA
- Df31: located in, IDA PMID:23341925; HDA PMID:24292889
- TER94: is active in, IBA | located in, EXP PMID:10564274; HDA PMID:24292889; IEA
- hfp: located in, IDA PMID:11879639; IC PMID:15492211; IDA PMID:20667914; IEA
- mtd: is active in, IBA | located in, IDA PMID:22427641; IEA
- ms(3)K81: located in, IDA PMID:21093267
- acj6: located in, IEA; ISS PMID:1673230
- CG2926: located in, IC PMID:15492211
- Psf1: located in, IDA PMID:16798881; IEA
- IntS3: is active in, IDA PMID:39032490 | located in, ISS; IEA
- Marf1 (Meiosis regulator and mRNA stability factor 1): located in, IDA PMID:30279526
- Mcm7: is active in, IBA | located in, IDA PMID:16798881; IEA
- CrebA: is active in, IDA PMID:37144466; IBA | located in, IDA PMID:1532159; IDA PMID:19253394; IEA
- MTF-1: is active in, IBA | located in, IDA PMID:16751183; IEA
- bys: located in, IDA PMID:15580530
- Cph: is active in, IBA | located in, IEA; ISS PMID:36069896
- tim: located in, IDA PMID:12944510; IDA PMID:16410523; IDA PMID:17369364; IDA PMID:27489346; 2 more
- l(3)mbt: is active in, IDA PMID:35993198; IDA PMID:41758946; IBA | located in, IDA PMID:21857667; IEA
- Dad: located in, IDA PMID:33064024; IDA PMID:36641752; IEA
- Hmt4-20: is active in, IBA | located in, IDA PMID:15145825; IEA
- HDAC3: located in, IDA PMID:16137856; IEA
- PolD1 (DNA polymerase delta subunit 1): located in, IDA PMID:31100062; IEA
- chb: located in, IDA PMID:10747094; IDA PMID:12538517; IEA
- OS9: located in, IDA PMID:8021646
- snf: located in, TAS PMID:11156988; IC PMID:15492211; IDA PMID:27514026; IEA
- Mcm5: is active in, IBA | located in, IDA PMID:16798881; IEA; ISS
- Ntmt: located in, IDA PMID:22053083
- MED15: located in, NAS PMID:11090137; IEA; ISS PMID:11090137
- Mnt: is active in, IBA | located in, IC PMID:11404084; IDA PMID:16055719; HDA PMID:26896675; IEA
- Fhos: located in, IDA PMID:22422652
- His1:CG33864: is active in, IBA | located in, EXP PMID:17827147; IEA
- Rad23: located in, HDA PMID:24292889; IEA
- Mo25: located in, IDA PMID:18054329
- DJ-1alpha: is active in, IBA | located in, EXP PMID:16203113; IEA
- Ada2b: is active in, IBA | located in, IDA PMID:12482983; EXP PMID:12697829; IDA PMID:16980620; IDA PMID:21764853; 2 more
- Mis12: located in, NAS PMID:26911623
- Spc25: located in, EXP PMID:17333235; EXP PMID:17895365; IEA
- Pym: located in, EXP PMID:14968132; IEA
- ver: located in, EXP PMID:20679394; EXP PMID:26110638; EXP PMID:27835648; IEA
- Rrp42: located in, NAS PMID:26389589
- exd: is active in, IBA | located in, IDA PMID:10398683; IDA PMID:11156989; IDA PMID:9346235; IDA PMID:9436985; 2 more
- cher: colocalizes with, IDA PMID:24091012
- MRG15: located in, IDA PMID:15528408; IDA PMID:23821596; NAS PMID:32432549; IEA
- Hel25E: is active in, IDA PMID:23141543 | located in, IC PMID:15492211; IDA PMID:9215899; IEA
- Sf3a1: located in, IC PMID:15492211; IEA
- thoc5: located in, IDA PMID:28472469; IEA
- how: is active in, IBA | located in, IC PMID:15492211; IDA PMID:22461565; EXP PMID:23788626; IDA PMID:9169854; 2 more
- thoc7: located in, IDA PMID:21828100; ISS; IEA
- tal-2A: located in, EXP PMID:26383956; IEA
- ap: is active in, IBA | located in, IDA PMID:10751171; IDA PMID:7600992; IDA PMID:8595880; IEA
- ps: is active in, IBA | located in, IDA PMID:11784037; EXP PMID:28525754; IEA
- dwg: is active in, IDA PMID:41758946; IBA | located in, IDA PMID:10465787; IEA
- sage: is active in, IBA | located in, IC PMID:11404084; IEA
- SNRPG: located in, IDA PMID:1834995; ISS; IEA
- kis: is active in, IBA | located in, IDA PMID:14668392; IDA PMID:25412171; IEA
- eya: is active in, IBA | located in, IDA PMID:12781687; IDA PMID:19217428; IDA PMID:29093440; IDA PMID:8431945; 1 more
- Bap60: is active in, IBA | located in, IDA PMID:15060132
- Rpn13: is active in, IBA | located in, HDA PMID:24292889; IEA
- Pits: is active in, IBA | located in, IDA PMID:27622813; IDA PMID:30057031; IEA
- Hr4: is active in, IBA | located in, IDA PMID:15935763; IEA
- ChAT: located in, NAS PMID:2723644
- U2af50: located in, IC PMID:15492211; IDA PMID:9632785; IEA
- SF1 (Splicing factor 1): is active in, IBA | located in, IDA PMID:10606272; IEA
- CG12493: located in, IDA PMID:21300896
- DCAF12: is active in, IDA PMID:30670470 | located in, IEA
- tws (twins): located in, IDA PMID:19374896
- Tnpo-SR: located in, IDA PMID:12134081
- sno: is active in, IBA | located in, IDA PMID:9171377; IEA
- Bap111: located in, IDA PMID:11331758; IEA
- Ubx: is active in, IBA | located in, IDA PMID:1673656; IEA
- MED23: located in, NAS PMID:11090137; IEA
- His1:CG33843: is active in, IBA | located in, EXP PMID:17827147; IEA
- Rrp40: located in, EXP PMID:12490954; NAS PMID:26389589; IEA
- Hakai: located in, IDA PMID:33846330; IDA PMID:34145251; IEA
- Sox21a: is active in, IBA | located in, IDA PMID:26565904; IEA
- ball: is active in, IBA | located in, IDA PMID:15078818; IEA
- trx: located in, IDA PMID:12408863; IDA PMID:14979030; IDA PMID:17174895; IEA
- IntS12: is active in, IDA PMID:39032490 | located in, EXP PMID:23288851; IDA PMID:36641752; ISS; IEA
- Eip74EF: is active in, IBA | located in, IDA PMID:2107982; IDA PMID:24374353; IEA
- Tudor-SN: is active in, IBA | located in, EXP PMID:14508492; IDA PMID:26808625; IEA
- CG4004: located in, HDA PMID:25294944; IEA
- OSCP1 (Organic solute carrier partner 1): located in, IDA PMID:24939707
- Rbp9: located in, TAS PMID:9642172
- PCNA2: located in, IDA PMID:17087725; IEA
- tst: located in, IC PMID:15492211
- SA1: is active in, IBA | located in, NAS PMID:19308700; NAS PMID:27291057; IEA
- Gas41: is active in, IBA | located in, IDA PMID:15528408; NAS PMID:32432549; IEA; ISS PMID:10913114
- Csl4: located in, NAS PMID:26389589; IEA
- Sirt1: is active in, IBA | located in, EXP PMID:11281647; EXP PMID:12086602; IDA PMID:12524341; IDA PMID:16137856; 1 more
- Cul4: is active in, IBA | located in, IDA PMID:27514026
- key: is active in, IBA | located in, IDA PMID:11018014; IEA
- CG7857: located in, IMP PMID:39127721
- Mettl14: is active in, IBA | located in, IDA PMID:27919077; IDA PMID:28675155; IDA PMID:33846330; ISS; 1 more
- wapl: located in, IDA PMID:23034634; IEA
- simj: located in, IDA PMID:15695365; IEA
- HIPP1: located in, IDA PMID:30514714
- Hpr1: located in, IDA PMID:21828100
- Blimp-1: is active in, IBA | located in, IDA PMID:16506071; IDA PMID:17923694; HDA PMID:26896675; IEA
- MED18: located in, NAS PMID:11090137; IDA PMID:12021283; IEA
- SmydA-9: is active in, IBA | located in, IDA PMID:18714374
- Snr1 (Snf5-related 1): is active in, IBA | located in, IDA PMID:15060132; IDA PMID:7579694; IEA
- indra: is active in, IBA | located in, EXP PMID:35895823; IEA; ISS
- dimm: is active in, IBA | located in, IDA PMID:18365028; IEA
- Sxl: is active in, IDA PMID:7516476; IBA | located in, IEA
- Ctr9: located in, NAS PMID:29078288; IEA
- CG8206: is active in, ISS
- zfh2 (Zn finger homeodomain 2): is active in, IBA | located in, IDA PMID:1680377; IEA
- ph-d: is active in, IBA | located in, IDA PMID:14630938; IDA PMID:16530043; IDA PMID:16618800; IEA
- HP1b: located in, IDA PMID:16103923; IEA
- ewg: is active in, IBA | located in, TAS PMID:10330140; IDA PMID:8388540; IEA
- dco: is active in, IBA | located in, IDA PMID:16987508; IDA PMID:19223210; IDA PMID:26082158; IEA
- Polr3B: located in, NAS PMID:33274328; IEA
- RhoGEF4: located in, IDA PMID:17011730
- gfzf: is active in, IDA PMID:29158293
- tx: is active in, IBA | located in, HDA PMID:26896675; IEA
- hb: is active in, IBA | located in, HDA PMID:26896675; IEA
- sina: located in, IDA PMID:2146028; IEA
- Chrac-16: is active in, IBA | located in, EXP PMID:10856248; IDA PMID:11447119; IEA
- Wbp2: is active in, IBA | located in, IDA PMID:21311569
- CG7484: located in, IDA PMID:19317464
- GATAd: is active in, IBA | located in, IDA PMID:21764853; IEA
- cry: is active in, IBA | located in, IDA PMID:10417378; EXP PMID:15258584; IDA PMID:18399544; IEA
- dom (domino): located in, IDA PMID:11262242; IC PMID:15492211; IDA PMID:15528408; EXP PMID:32432549; 1 more
- cid: is active in, IBA | located in, EXP PMID:24703848; IEA
- Chro: located in, IDA PMID:22855526; IEA
- qkr58E-1: is active in, IBA | located in, HDA PMID:25294944
- Doc3: is active in, IBA | located in, IDA PMID:16221729; IEA
- geminin: is active in, IBA | located in, IDA PMID:11641279; IEA
- lncRNA:CR43356: is active in, IC PMID:39514671
- Ars2 (Arsenic resistance protein 2): is active in, IDA PMID:40991927 | located in, IEA
- His2A:CG33850: is active in, IBA | located in, IDA PMID:10801889; EXP PMID:17827147; IEA
- asRNA:CR11538: is active in, IDA PMID:34576280
- Ran: located in, EXP PMID:12121620; NAS PMID:17287812; IDA PMID:22100918; IEA
- SmydA-4: is active in, IBA | located in, IDA PMID:18714374
- piwi (P-element induced wimpy testis): is active in, IDA PMID:16530043; IDA PMID:16882972; IDA PMID:17346786; IDA PMID:21106531; 8 more | located in, IDA PMID:26808625; IDA PMID:28472469; IDA PMID:29735528; IDA PMID:31384064; 1 more
- CycH: is active in, IBA | located in, NAS PMID:29664212; IEA
- Cdc42: located in, IDA PMID:19498173
- prd: is active in, IBA | located in, NAS PMID:2877746; IEA
- dod: is active in, IBA | located in, IDA PMID:11389437
- CG1910: located in, HDA PMID:24292889
- bap (bagpipe): is active in, IBA | located in, IC PMID:12175492; IDA PMID:14523446; IDA PMID:16221729; IEA
- Mes2: is active in, IBA | located in, IDA PMID:17029287; IEA
- CG1239: located in, IDA PMID:38100593; IEA
- scny (scrawny): is active in, IBA | located in, IDA PMID:19039105
- 14-3-3zeta: located in, HDA PMID:24292889
- lz: is active in, IBA | located in, IC PMID:15879554; IDA PMID:21343364; IDA PMID:28742844; IEA; 1 more
- Mad: is active in, IDA PMID:39494616 | located in, IDA PMID:16510868; IDA PMID:17115029; EXP PMID:17507407; IDA PMID:21696798; 7 more

Identifier: GO:0005634
Synonyms: cell nucleus
Parent terms: is a intracellular membrane-bounded organelle
Child terms with annotated genes: nuclear envelope (170); nuclear microtubule (1); nuclear lumen (1064); nuclear inclusion body (1); germ cell nucleus (23); pronucleus (2); nuclear protein-containing complex (957)
